Organism: Macaca mulatta
Source: Gene Ontology annotations
Aspect: molecular function
Evidence codes: IBA biological aspect of ancestor; IEA electronic annotation

Genes annotated directly (1):
- ALOX5: enables, IBA; IEA

GO term: arachidonate 5-lipoxygenase activity
Catalysis of the reaction: (5Z,8Z,11Z,14Z)-eicosatetraenoate + O2 = H2O + leukotriene A4.
Identifier: GO:0004051
Parent terms: is a oxidoreductase activity, acting on single donors with incorporation of molecular oxygen, incorporation of two atoms of oxygen
